Cap mesenchyme cells (Mesenchymal cells), Kidney
Homo sapiens, ScType database

Tissue: Kidney

Expressed markers (8):
CITED1 EYA1 ITGA8 MEIS2 MUC1 NOTCH2 NR2F2 SIX2
